# AMMECR1

Organism: Homo sapiens
Source: miEAA, miRTarBase mature

microRNAs (19):
- hsa-miR-375-3p
- hsa-miR-181a-5p
- hsa-miR-215-5p
- hsa-miR-124-3p
- hsa-miR-3941
- hsa-miR-92a-3p
- hsa-let-7a-5p
- hsa-miR-192-5p
- hsa-miR-10b-3p
- hsa-miR-8485
- hsa-miR-297
- hsa-miR-567
- hsa-miR-603
- hsa-miR-3924
- hsa-miR-362-3p
- hsa-miR-98-5p
- hsa-miR-329-3p
- hsa-miR-4789-3p
- hsa-miR-511-3p
